microRNA set: Xpo7
Species: Mus musculus
Database: miEAA, miRTarBase mature

microRNAs (38):
- mmu-miR-1194
- mmu-miR-1195
- mmu-miR-1199-5p
- mmu-miR-122-5p
- mmu-miR-129-5p
- mmu-miR-139-5p
- mmu-miR-140-5p
- mmu-miR-185-5p
- mmu-miR-1896
- mmu-miR-1928
- mmu-miR-1929-5p
- mmu-miR-1964-5p
- mmu-miR-221-3p
- mmu-miR-222-3p
- mmu-miR-24-3p
- mmu-miR-3089-5p
- mmu-miR-3105-5p
- mmu-miR-3106-5p
- mmu-miR-3473a
- mmu-miR-3473b
- mmu-miR-3475-3p
- mmu-miR-369-3p
- mmu-miR-374b-5p
- mmu-miR-382-5p
- mmu-miR-3961
- mmu-miR-511-3p
- mmu-miR-5114
- mmu-miR-5133
- mmu-miR-546
- mmu-miR-582-5p
- mmu-miR-712-5p
- mmu-miR-713
- mmu-miR-741-3p
- mmu-miR-743b-5p
- mmu-miR-762
- mmu-miR-876-3p
- mmu-miR-876-5p
- mmu-miR-882
